GO term: vitamin D metabolic process
Species: Danio rerio
Database: Gene Ontology annotations
Description: The chemical reactions and pathways involving vitamin D, any of a group of related, fat-soluble compounds that are derived from delta-5,7 steroids and play a central role in calcium metabolism. Specific forms of vitamin D include calciferol (ergocalciferol; vitamin D2) and cholecalciferol (calciol; vitamin D3).
Identifier: GO:0042359
Synonyms: vitamin D metabolism
Parent terms: is a steroid metabolic process
Child terms with annotated genes: vitamin D biosynthetic process (5); vitamin D3 metabolic process (1)
Aspect: biological process
Evidence codes: IBA biological aspect of ancestor

Genes annotated directly (2):
- gc (GC vitamin D binding protein): involved in, IBA
- cyp2r1 (cytochrome P450 family 2 subfamily R member 1): involved in, IBA

Further genes annotated to more specific terms (4):
cyp27a1.1, cyp27a2, cyp27a1.4, cyp27a3
